Set: PMC10748092__F2
Species: Homo sapiens
Database: Harmonizome dataset PFOCR Pathway Figure Associations 2024
Description: Colorectal Cancer Stem Cells and Targeted Agents (Pathway Figure Optical Character Recognition, )
Study: PMC10748092
Link: https://pfocr.wikipathways.org/figures/PMC10748092__F2.html
Set type: pathway
Association: protein-pathway associations extracted from figures in published literature
Measurement: association by literature curation

Genes (10):
- CD24 (CD24 molecule)
- CD44 (CD44 molecule (IN blood group))
- CTNNB1 (catenin beta 1)
- EPCAM (epithelial cell adhesion molecule)
- LGR5 (leucine rich repeat containing G protein-coupled receptor 5)
- MTOR (mechanistic target of rapamycin kinase)
- NANOG (Nanog homeobox)
- SMO (smoothened, frizzled class receptor)
- SOX2 (SRY-box transcription factor 2)
- STAT3 (signal transducer and activator of transcription 3)
